Joubert syndrome 25
Rattus norvegicus, Rat Genome Database disease ontology annotations

A Joubert syndrome characterized by delayed psychomotor development, oculomotor apraxia, and molar tooth sign on brain MRI that has material basis in homozygous or compound heterozygous mutation in the CEP104 gene on chromosome 1p36.

Identifier: DOID:0110994
Synonyms: JBTS25
Parent terms: is a Joubert syndrome
Evidence codes: ISO sequence orthology

Genes annotated directly (1):
- Cep104 (centrosomal protein 104): ISO from OMIM; ISO from ClinVar PMID:16199547
